Organism: Homo sapiens
Source: Rat Genome Database disease ontology annotations
Evidence codes: EXP inferred from experiment; IAGP association of genotype and phenotype

Genes annotated directly (2):
- HADHA (hydroxyacyl-CoA dehydrogenase trifunctional multienzyme complex subunit alpha): EXP from CTD; IAGP from ClinVar; IAGP from ClinVar PMID:10352164; 5 more
- HADHB (hydroxyacyl-CoA dehydrogenase trifunctional multienzyme complex subunit beta): IAGP from ClinVar; IAGP from ClinVar PMID:12754706; IAGP from ClinVar PMID:15902556; 12 more

Disease: mitochondrial trifunctional protein deficiency
A lipid metabolism disorder characterized by abnormal fatty acid oxidation resulting a wide range of clinical manifestations from several neonatal symptoms including cardiomyopathy, hypoglycemia, metabolic acidosis, skeletal myopathy and neuropathy, liver disease and death to a more mild phenotype including peripheral polyneuropathy, episodic rhabdomyolysis and pigmentary retinopathy.
Identifier: DOID:0111277
Synonyms: MTPD; TFPD; TFP deficiency; trifunctional protein deficiency
Parent terms: is a autosomal recessive disease; is a lipid metabolism disorder
Child terms with annotated genes: mitochondrial trifunctional protein deficiency 2 (1); mitochondrial trifunctional protein deficiency 1 (2)
